ZNF8
Homo sapiens, Harmonizome dataset Pathway Commons Protein-Protein Interactions

zinc finger protein 8.  (NCBI Entrez Gene Database, 7554)

Link: http://www.ncbi.nlm.nih.gov/gene/7554
Set type: interacting protein
Association: protein-protein associations from low-throughput or high-throughput protein-protein interaction data
Measurement: association by data aggregation

Genes (122):
ACTL6A, ADNP, AHDC1, ATE1, AURKB, BCL7A, C1QBP, CALU, CBX1, CBX3, CBX5, CCND1, CDCA8, CHAF1A, CHAF1B, CHAMP1, CHD3, CHD4, CHD5, DCTN1, DDB1, DLK1, DSN1, EHMT1, EHMT2,
FBN2, H2AC7, H3-4, H4C6, INCENP, IPO8, KPNA2, KPNA3, KPNA4, LRIF1, MAP7D3, MAU2, MIS12, NARF, NIPBL, NOTCH2, NRF1, NSL1, PMF1, POGK, POGZ, POTEE, PPP2CA, PPP2CB, PPP2R5A,
PPP2R5E, PRKACA, PRKDC, PRR14, RBAK, RBBP4, RBBP7, RCN1, RCN2, RLF, RPL26, RPL26L1, RPL5, SCAI, SENP7, SGO1, SMAD1, SMAD2, SMAD3, SMAD4, SMAD5, SMAD9, SMARCA2, SMARCA4, SMARCAD1,
SMG6, SUV39H1, SUV39H2, SUZ12, TIMM50, TRIM28, UBC, WIZ, XRCC6, ZFP1, ZFP82, ZMYM3, ZNF124, ZNF16, ZNF195, ZNF227, ZNF250, ZNF264, ZNF274, ZNF280D, ZNF283, ZNF302, ZNF324, ZNF324B, ZNF331,
ZNF45, ZNF460, ZNF462, ZNF483, ZNF518A, ZNF552, ZNF566, ZNF568, ZNF569, ZNF585A, ZNF585B, ZNF620, ZNF625, ZNF649, ZNF670, ZNF688, ZNF689, ZNF724, ZNF747, ZNF764, ZNF773, ZNF829
